Organism: Homo sapiens
Source: Rat Genome Database disease ontology annotations
Evidence codes: IAGP association of genotype and phenotype

Genes annotated directly (22):
- ARID1A (AT-rich interaction domain 1A): IAGP from ClinVar PMID:21163964
- ARID1B (AT-rich interaction domain 1B): IAGP from ClinVar PMID:21163964
- ARID2 (AT-rich interaction domain 2): IAGP from ClinVar PMID:27993330
- CIC (capicua transcriptional repressor): IAGP from ClinVar PMID:21817013
- CREBBP (CREB binding lysine acetyltransferase): IAGP from ClinVar PMID:22722829
- CSNK2B (casein kinase 2 beta): IAGP from ClinVar PMID:12244125; IAGP from ClinVar PMID:22820256
- CTNNB1 (catenin beta 1): IAGP from ClinVar PMID:10213482; IAGP from ClinVar PMID:10347231; IAGP from ClinVar PMID:11943721; 4 more
- DDX3X (DEAD-box helicase 3 X-linked): IAGP from ClinVar PMID:21779027; IAGP from ClinVar PMID:22722829
- FBXW7 (F-box and WD repeat domain containing 7): IAGP from ClinVar PMID:17646408; IAGP from ClinVar PMID:24436047; IAGP from ClinVar PMID:27993330
- GLI2 (GLI family zinc finger 2): IAGP from ClinVar PMID:27993330
- KDM6A (lysine demethylase 6A): IAGP from ClinVar PMID:22722829
- KMT2C (lysine methyltransferase 2C): IAGP from ClinVar PMID:21163964
- KMT2D (lysine methyltransferase 2D): IAGP from ClinVar PMID:21163964
- NSD2 (nuclear receptor binding SET domain protein 2): IAGP from ClinVar PMID:23823660
- PIK3CA (phosphatidylinositol-4,5-bisphosphate 3-kinase catalytic subunit alpha): IAGP from ClinVar PMID:15016963; IAGP from ClinVar PMID:15930273; IAGP from ClinVar PMID:17363507; 4 more
- PTCH1 (patched 1): IAGP from ClinVar PMID:21163964
- RAC1 (Rac family small GTPase 1): IAGP from ClinVar PMID:22588877
- RAD21 (RAD21 cohesin complex component): IAGP from ClinVar PMID:25006131
- SMARCA4 (SWI/SNF related BAF chromatin remodeling complex subunit ATPase 4): IAGP from ClinVar PMID:21163964; IAGP from ClinVar PMID:22820256; IAGP from ClinVar PMID:27993330
- SMO (smoothened, frizzled class receptor): IAGP from ClinVar PMID:24651015
- TERT (telomerase reverse transcriptase): IAGP from ClinVar PMID:23348503
- TP53 (tumor protein p53): IAGP from ClinVar PMID:10411893; IAGP from ClinVar PMID:12826609

Disease: medulloblastoma WNT activated
A medulloblastoma that is characterized as a molecular subtype by activation of the WNT pathway and TP53 mutations may be present or absent.
Identifier: DOID:0080702
Parent terms: is a medulloblastoma
